microRNA set: PPARA
Species: Homo sapiens
Database: miEAA, miRTarBase mature

microRNAs (52):
hsa-miR-6878-5p, hsa-miR-9-3p, hsa-miR-21-5p, hsa-miR-4755-3p, hsa-miR-129-5p, hsa-miR-33a-5p, hsa-miR-6731-5p, hsa-miR-130b-5p, hsa-miR-4647, hsa-miR-27a-5p, hsa-miR-335-3p, hsa-miR-196b-5p, hsa-miR-4426, hsa-miR-3689d, hsa-miR-335-5p, hsa-miR-6797-5p, hsa-miR-19a-3p, hsa-miR-30c-1-3p, hsa-miR-519c-3p, hsa-miR-608, hsa-miR-4651, hsa-miR-3671, hsa-miR-4753-3p, hsa-miR-519d-3p, hsa-miR-130b-3p,
hsa-miR-1249-5p, hsa-miR-6756-5p, hsa-miR-6766-5p, hsa-miR-9-5p, hsa-miR-1233-5p, hsa-miR-5006-5p, hsa-miR-34a-5p, hsa-miR-6757-5p, hsa-miR-1305, hsa-miR-30c-2-3p, hsa-miR-4699-5p, hsa-miR-5692a, hsa-miR-124-3p, hsa-miR-8085, hsa-miR-6851-5p, hsa-miR-4779, hsa-miR-6089, hsa-miR-19b-3p, hsa-miR-6788-5p, hsa-miR-10b-5p, hsa-miR-4662b, hsa-miR-548d-5p, hsa-miR-130a-3p, hsa-miR-6778-5p, hsa-miR-141-3p,
hsa-miR-22-3p, hsa-miR-607
